Gene set: PMC2761008__F3
Species: Homo sapiens
Database: Harmonizome dataset PFOCR Pathway Figure Associations 2024
Description: Cliques or near cliques from the cancer pathway related network Gp (Pathway Figure Optical Character Recognition, )
Study: PMC2761008
Link: https://pfocr.wikipathways.org/figures/PMC2761008__F3.html
Set type: pathway
Association: protein-pathway associations extracted from figures in published literature
Measurement: association by literature curation

Genes (33):
- DDX56 (DEAD-box helicase 56)
- SKIL (SKI like proto-oncogene)
- SMAD2 (SMAD family member 2)
- RPL31 (ribosomal protein L31)
- TGFB2 (transforming growth factor beta 2)
- ID2 (inhibitor of DNA binding 2)
- ID4 (inhibitor of DNA binding 4)
- CTTN (cortactin)
- XRCC6 (X-ray repair cross complementing 6)
- MCM3 (minichromosome maintenance complex component 3)
- CTSB (cathepsin B)
- CTSD (cathepsin D)
- CDK2 (cyclin dependent kinase 2)
- LRP1 (LDL receptor related protein 1)
- MYLK (myosin light chain kinase)
- BID (BH3 interacting domain death agonist)
- CST3 (cystatin C)
- CCNB2 (cyclin B2)
- ATM (ATM serine/threonine kinase)
- SYNJ2 (synaptojanin 2)
- CDC7 (cell division cycle 7)
- RPL35A (ribosomal protein L35a)
- RUNX2 (RUNX family transcription factor 2)
- RBL2 (RB transcriptional corepressor like 2)
- BCL2L1 (BCL2 like 1)
- ACTG2 (actin gamma 2, smooth muscle)
- GRB2 (growth factor receptor bound protein 2)
- FOS (Fos proto-oncogene, AP-1 transcription factor subunit)
- THBS1 (thrombospondin 1)
- FN1 (fibronectin 1)
- TGFB1 (transforming growth factor beta 1)
- BGLAP (bone gamma-carboxyglutamate protein)
- CSTB (cystatin B)
